# Urethritis

Organism: Homo sapiens
Source: Harmonizome dataset DISEASES Text-mining Gene-Disease Association Evidence Scores 2025
Set type: disease
Association: gene-disease associations from automated text-mining of biomedical literature
Measurement: association by text-mining

Genes (114):
CD4, TNF, IL6, CRP, MRAP, CXCL8, KLK3, IL1B, IFNG, TLR2, LTF, CEACAM3, IL10, CEACAM21, HSPD1, TLR4, CD8A, CD248, MTRR, CAMP, IL1A, ALB, ERVW-1, IL17A, ERV3-1,
MAPK1IP1L, ERVFRD-1, MAP10, CCL2, TLR1, ITPKC, CCR5, MTR, SLPI, IL2, PXDNL, PXDN, CD46, HLA-B, ATP2B3, GPT, MPO, CDK2AP1, IL4, IL18, SEMG1, C3, LMLN, ELANE, VDAC1,
TLR6, UPK1A, CSF2, PDF, CEACAM1, TLR3, GAPDH, INS, PRTN3, CD80, TGFB1, RAD51, MYD88, ERAP1, CST11, GRPEL1, IL22, SLC35D4, HSPA4, IFNA1, GP5, CCL20, RAB39A, NLRP3, PDE5A,
CCL5, MGAM, CEACAM5, NOD2, FN1, SI, CSF3, CASP3, DEFB4A, IFNB1, ACE, AFP, IL13, LAMP1, HTRA1, TLR5, DEFA5, CCL4, SPAG11A, MTG2, ASGR1, CASP1, CD86, CCL3, DEFB1,
ANXA4, RFX5, SPAG11B, NOD1, TTR, ONECUT3, LUZP4, TLR9, CTLA4, PPP1R14B, RPL4, C2orf72, ICAM1, COPB1
